Set: NAP1L5
Species: Homo sapiens
Database: Harmonizome dataset Pathway Commons Protein-Protein Interactions
Description: nucleosome assembly protein 1-like 5.  (NCBI Entrez Gene Database, 266812)
Link: http://www.ncbi.nlm.nih.gov/gene/266812
Set type: interacting protein
Association: protein-protein associations from low-throughput or high-throughput protein-protein interaction data
Measurement: association by data aggregation

Genes (12):
- UBC (ubiquitin C)
- LUC7L2 (LUC7 like 2, pre-mRNA splicing factor)
- MAGEH1 (MAGE family member H1)
- CEP126 (centrosomal protein 126)
- GRB2 (growth factor receptor bound protein 2)
- KAT5 (lysine acetyltransferase 5)
- HAP1 (huntingtin associated protein 1)
- BAG3 (BAG cochaperone 3)
- CERT1 (ceramide transporter 1)
- IKBKG (inhibitor of nuclear factor kappa B kinase regulatory subunit gamma)
- PTN (pleiotrophin)
- DFFA (DNA fragmentation factor subunit alpha)
